Gene set: PXK IDG kinase ARCHS4 coexpression
Species: Homo sapiens
Database: Enrichr library ARCHS4 IDG Coexp
Set type: genes whose expression correlates most with the named gene across public RNA-seq samples
Resource: http://amp.pharm.mssm.edu/archs4

Genes (299):
ABCA2, AC005300.5, AC005477.1, AC079325.6, ACTL8, ADA2, ADD3, AK5, AL049758.2, ALOX5, ANKRD13A, ANKRD44, APBB1IP, APLP1, ARHGAP25, ARHGAP30, ARHGEF6, ATM, ATP8A1, BCAS1, BCL2L10, BMP2K, BOD1, BST1, BTG4,
BTK, C11orf21, C19orf38, CAMKK2, CARD8, CARNS1, CASP1, CBX3P4, CCDC186, CCND3, CERCAM, CH17-140K24.8, CHD6, CLDN11, CLEC12A, CLECL1, CNDP1, CNP, CNTNAP4, CTC-209L16.1, CTSG, CYB5R4, CYTH1, DAAM2, DAPP1,
DBNDD2, DDX18P1, DEAF1, DENND3, DGKD, DNAJC13, DNAJC6, DNM3, DNMT1, DOCK10, DOCK11, DOCK2, DOCK8, DPYD, EBLN1, EDEM1, EEF1DP1, EHD3, ELF1, ELF2, ELMO1, EMB, ERBIN, ERMN, ESRRG,
ETV6, EVI2A, EVI2B, EZHIP, F8A1, F8A3, FAIM2, FAM107B, FAM13A, FCHSD2, FGF1, GAB2, GAB3, GANC, GAS7, GCSHP3, GEMIN5, GFI1, GIT2, GLDN, GLT8D2, GNAO1, GNG7, GOLGA8N, GPR37,
GRIA2, GRK2, H1-12P, H1-8, HACD4, HAPLN2, HCLS1, HERC2P7, HNRNPA1P37, HNRNPA1P47, HNRNPA1P8, HRH2, HSP90AB4P, IDS, IGLV3-12, IKZF1, IL17RA, INIP, IRAG1, IRAG2, IRAK1BP1, IRAK3, ITGA4, KBTBD11, KCNAB2,
KCNJ9, KDM1B, KIAA0513, KLF13, KMT2C, KPNA7, LCP1, LCP2, LGI3, LIAS, LMTK1, LPAR1, LPAR5, LRCH3, LRTM2, LYPLAL1, LYST, LYZ, MAG, MAN2A2, MAP1A, MAP4K2, MARCHF1, MAX, MBNL1,
MBP, MCTP1, MEF2D, MFSD1, MICAL2, MIDEAS, MOBP, MOG, MOS, MPO, MS4A3, MTMR3, MTND5P14, MTURN, MYLIP, NCAPD2P1, NCF4, NCKAP1L, NFATC2, NLRC4, NRROS, NTNG2, OGFRL1, OOEP, OOSP2,
OPALIN, OSTF1, OSTF1P1, OTULINL, OXT, PAQR6, PARVG, PCP4L1, PDE8B, PIKFYVE, PIP4K2A, PLEKHA2, PLEKHB1, PLEKHH1, PLEKHM1, PLP1, POC1B, PPP3R1, PRDM2, PRKCB, PRR18, PTGDS, PTK2B, PTP4A2, PTPN5,
PTPRE, RAB44, RAPGEF5, RASA3, RASGRP2, RASSF2, RCSD1, RFLNB, RGS13, RHEBP1, RIPOR2, RIPOR3, RNASE2, RP11-114F3.5, RP11-166N6.3, RP11-326E7.1, RP11-351I21.6, RP11-366I13.3, RP11-380G5.3, RP11-453D16.2, RP11-578F21.3, RP11-584P21.4, RP11-632K20.7, RP11-677N16.1, RP11-90P5.1,
RP3-348I23.3, RPL13AP7, RPL29P33, RPL6P25, RPL7P31, RPS10P3, RWDD4P1, SCRT2, SEC14L5, SECISBP2L, SEPTIN4, SERPINA9, SERPINB8, SH3KBP1, SIK3, SIRPA, SIRPB2, SLAMF6, SLC22A15, SLC5A11, SLCO3A1, SLFN14, SMAP2, SMARCA2, SNRPCP10,
SOCS2, SPDYC, SPRYD3, SRGN, SSH2, STK17B, STK38, STXBP5L, SYK, SYNE1, SYNE3, TAF3, TCL1A, TCP11L2, TECPR2, THEMIS2, TMBIM4, TMEM131L, TMEM144, TMEM151A, TMEM235, TMEM278, TMPRSS12, TNFRSF11B, TNFRSF25,
TNFSF12-TNFSF13, TPPP, TRAJ23, TRAPPC14, TRAV26-1, TRBV20OR9-2, TRBV4-1, TSPOAP1, TTYH2, TUBB4A, TUBB7P, TUT7, UHRF2, UHRF2P1, UNKL, VAV1, WASHC4, WEE2, WIPF1, XYLT1, Z83313.1, ZAR1L, ZC3H7A, ZNF840P
